MPT_INCREASED_THYROID_CARCINOMA_INCIDENCE
Mus musculus, MSigDB 2026.2.Mm, tumour phenotype ontology

greater than the expected number of a malignant epithelial neoplasms of the thyroid gland, occurring in a specific population in a given time period

Exact source: MP:0010346

Members (6):
- Men1 (multiple endocrine neoplasia 1)
- Prlr (prolactin receptor)
- Pten (phosphatase and tensin homolog)
- Rb1 (RB transcriptional corepressor 1)
- Sptbn1 (spectrin beta, non-erythrocytic 1)
- Thrb (thyroid hormone receptor beta)
